Gene set: heart contraction (GO:0060047)
Species: Drosophila melanogaster
Database: FlyEnrichr library GO Biological Process GeneRIF Predicted zscore
Set type: genes predicted for the term from their co-expression with genes already linked to it

Genes (91):
- l(2)gd1 (lethal (2) giant discs 1)
- Strica (Ser/Thr-rich caspase)
- sw (short wing)
- Cdc42 (Cell division cycle 42)
- RNaseZ (Ribonuclease Z)
- stac (staccato)
- scaf (scarface)
- Moe (Moesin)
- cindr (CIN85 and CD2AP related)
- sau (sauron)
- yata (yata)
- pnr (pannier)
- cora (coracle)
- Ge-1 (Ge-1)
- chic (chickadee)
- RtGEF (Rho-type guanine nucleotide exchange factor)
- parvin (parvin)
- spi (spitz)
- Syb (Synaptobrevin)
- Eb1 (Eb1)
- Pax (Paxillin)
- Sec6 (Secretory 6)
- yki (yorkie)
- Stam (Signal transducing adaptor molecule)
- Rala (Ras-like protein A)
- mst (misato)
- Dark (Death-associated APAF1-related killer)
- Hipk (Homeodomain interacting protein kinase)
- S6k (Ribosomal protein S6 kinase)
- Rab6 (Rab6)
- Vang (Van Gogh)
- AlaRS (Alanyl-tRNA synthetase)
- aop (anterior open)
- scf (supercoiling factor)
- CtsL1 (Cathepsin L1)
- dos (daughter of sevenless)
- CG3251 (uncharacterized protein)
- Rip11 (Rab11 interacting protein)
- ImpL2 (Ecdysone-inducible gene L2)
- cher (cheerio)
- ena (enabled)
- Xrp1 (Xrp1)
- loco (locomotion defects)
- PPO3 (Prophenoloxidase 3)
- kibra (kibra)
- dl (dorsal)
- pnt (pointed)
- Sara (Smad anchor for receptor activation)
- Opa1 (Optic atrophy 1)
- Rac1 (Rac1)
- shrb (shrub)
- EndoGI (Endonuclease G inhibitor)
- Arf1 (ADP ribosylation factor 1)
- zfh1 (Zn finger homeodomain 1)
- raw (raw)
- drk (downstream of receptor kinase)
- Jra (Jun-related antigen)
- p38a (p38a MAP kinase)
- gammaCOP (Coat Protein (coatomer) gamma)
- Arp3 (Actin-related protein 3)
- Akt (Akt kinase)
- cpa (capping protein alpha)
- MAPk-Ak2 (MAP kinase activated protein-kinase-2)
- Src42A (Src oncogene at 42A)
- Myo31DF (Myosin 31DF)
- kuz (kuzbanian)
- Map205 (Microtubule-associated protein 205)
- Hrs (Hepatocyte growth factor regulated tyrosine kinase substrate)
- Pngl (PNGase-like)
- Cyfip (Cytoplasmic FMR1 interacting protein)
- Septin2 (Septin 2)
- mbf1 (multiprotein bridging factor 1)
- mys (myospheroid)
- Pak3 (Pak3)
- Manf (Mesencephalic astrocyte-derived neurotrophic factor)
- blanks (blanks)
- Rab11 (Rab11)
- Tbce (Tubulin-binding cofactor E)
- CycY (Cyclin Y)
- RhoGAP18B (Rho GTPase activating protein at 18B)
- SREBP (Sterol regulatory element binding protein)
- mop (myopic)
- Xbp1 (X box binding protein-1)
- Socs36E (Suppressor of cytokine signaling at 36E)
- cpb (capping protein beta)
- kay (kayak)
- AGO2 (Argonaute 2)
- Tre1 (Trapped in endoderm 1)
- fs(1)Yb (female sterile (1) Yb)
- Swip-1 (Swiprosin-1)
- Pi3K92E (Phosphatidylinositol 3-kinase 92E)
